Organism: Homo sapiens
Source: TFLink, small- and large-scale evidence (part 2 of 2)

Targets, continued:
NR2F2, MCFD2, RAN, ZNF143, RNF139, CTSA, ZCCHC8, PKD1L2, RANBP3, PSMB6, DHX9, GDF5, ZNF644, DPAGT1, POLR3C, SPSB3, ACLY, PET100, RNF157, CACNG8, SLC23A2, BECN1, TRIM75, POLE4, DDOST,
PSMC5, DMAC2L, CCDC126, MTO1, CFAP20, FBXW2, PRORP, TMED9, WDR53, PCLAF, DNM1, FECH, JMJD1C, ITCH, NFATC4, CDAN1, NAP1L4, ATG4B, NUP153, PRMT5, NUS1, RPS11, DCAF6, MRPL12, CDKN2D,
LIMK2, PPP1R21, KDM3A, ZNF511, NEUROD6, PSPC1, ATF6B, HSD17B4, MRPL37, SRRT, LRRC8B, ZNF224, RAD51B, ZNF81, SRSF3, PCED1A, PIH1D1, USP20, CNOT7, DAPK3, EXOC2, ANKRD17, SLC71A1, ANKRD23, GRK3,
WDR4, EXOC5, EXOSC6, ENSA, HMGB1, PUM1, TVP23B, ETFB, IDH3B, MED30, PDXDC1, PLAUR, CRBN, NDUFS8, ZBTB45, HSF5, KGD4, WASHC2A, DHX34, UNC119B, GTF2F1, ALDH5A1, TRIR, YTHDF1, DEDD,
ATP5F1A, KSR1, MRPS11, GRPEL1, CSRP1, TIMM21, PGAM1, XYLT2, TIMM17A, SIAH1, ZNF566, NME6, BICD1, ZNF17, LARGE2, ADPRS, RHOG, ZC3H18, IPO4, MICU1, NEK8, RPL18A, GBX2, CCDC40, PAPOLG,
SMARCC2, ATP6V0E2, RPS26, NPDC1, ACADM, RDX, GPHN, VPS45, HSF1, CUX1, BLTP3A, KHDRBS3, ADSS1, TTC38, NUDT17, PPP2R5C, RNASEH2B, ZNF461, TUFM, DERL2, PPP2R2A, NDUFC2, CREBRF, MDFIC, ZNF776,
NDUFV3, FMNL1, PSMC1, MRS2, ENO1, POLR2D, C8G, GALK2, ZNRD2, SOCS4, GRIPAP1, RDH14, SIAE, TFIP11, LY6G5C, HNRNPC, DENND6B, TM9SF4, INTS7, RFX3, ZMYM2, PKIB, FBXL2, LTBP2, RBM5,
RBM4B, CYB561A3, QSOX2, NUDT15, RNF220, PIAS4, BCDIN3D, NDUFB7, HP1BP3, PTCD3, SPEG, PIGM, GOSR1, PEPD, EIF4G2, TMEM123, MAIP1, AASDH, MAPK6, PTPRM, TPGS2, BLCAP, NAA16, MED6, VSIG10,
FBXO11, PRR13, NAGPA, MAPKAPK5, RITA1, GPR155, SEC22A, ZNF675, PNKD, SDHAF1, TRDMT1, CLCN5, SLC43A3, PGM2, EXOSC8, CEP120, MROH8, NNT, SRGAP3, MTREX, BOD1, TOR1AIP1, FRA10AC1, FBXW8, EEF1E1-BLOC1S5,
RPAP1, KBTBD4, HPS4, MRPL48, SPPL2A, RASA1, OGT, NOL9, CCDC106, SERF2, LOX, TAF5, COA7, CSNK2B, ECH1, INTS14, ARHGAP1, ETF1, GTF2B, TTC13, IPO11, R3HDM1, CEBPZ, SECISBP2L, WDR45B,
RDH10, HYCC2, TIMM29, BLOC1S3, GPALPP1, MTHFSD, PLA2G4C, FAM168A, MICALL2, WDR77, HIPK2, TPMT, CSNK2A1, DZANK1, CD3E, SMC4, MGST2, HAUS5, MRPL2, DNPH1, ILF2, GFER, FADD, DDX47, ING5,
BARD1, RPAIN, GTPBP1, CRYBG1, CERS6, CDKL3, SUCLG1, AHSA2P, ASAP3, H3C1, TATDN3, ATXN10, PPM1F, PHIP, HYAL2, RRAGC, ACOT7, METAP1, VPS37A, CKLF, LAMA3, ZNF419, RPL27A, ZCCHC2, CENPQ,
CREB3L4, EIF5, HSD17B10, HADH, LRRIQ1, ATPAF2, SP140, CD24, NSFL1C, WDR90, TMEM42, PXMP2, SORCS1, COX19, WNK2, SF3B3, AMZ1, UQCC2, PSMG2, XYLB, ALKBH8, CHMP7, ZNF300, ANKRD13A, RBM10,
SLC12A7, HECTD2, SLC30A9, LRRC46, HMGN2, SPTSSA, NOP16, FAM219B, SSU72, ARFGEF1, ZNF260, ZNF740, MRPS30, MPHOSPH10, LRRC37B, UGP2, SETD9, UBE3D, PNMA2, UPP1, PAK4, RPA3, HNRNPA0, PSMD10, NUP98,
ELOA, ZNF544, HSD17B3, CEP20, HTATSF1, MOCOS, FAM228B, UBXN4, TK1, BCCIP, C8orf33, WDR62, PSMD9, ATPSCKMT, TSN, ZBED5, MICOS13, TNKS, CSNK1D, NHERF2, PEF1, WDR70, ESR2, ERI1, UQCRC1,
PHACTR4, CCDC124, SLC3A2, KYAT1, HECTD3, OTUD4, SIX4, SSR1, OVCA2, GTF3C1, DAGLB, PARL, GPATCH4, PDE12, PEDS1-UBE2V1, ARID4A, RFC2, SYMPK, NLGN2, PIPOX, PNPLA6, EXTL3, KDM7A, SYBU, TXLNB,
FBXO31, XXYLT1, EXOSC2, ZNF484, INTS10, MLST8, MRPS18C, RPS15A, CCN1, GTF3C6, DCP1B, SNX8, LRRFIP2, CHGB, CPSF1, BOD1L1, RBFOX2, RNF138, WDR13, ABCB9, CARD8, ORMDL3, ALDH6A1, PIGV, SRP72,
ST6GALNAC6, CDK9, PTCD2, ALOX15, OXSR1, SAP130, DPP8, RECQL5, NEURL2, TSSC4, SLC12A9, LYPLA1, ZNF337, RAB28, CHCHD1, NDUFAF7, PDCD2, EHMT1, DLG1, JOSD2, WDPCP, TOP3A, RPS15, RAVER1, RNF31,
MRPS18A, LZIC, SGCB, KLC1, RBM34, NFE2L2, CDKN1B, PHF2, MACROD1, SLC4A8, ZMYND12, GYS1, FAM169A, PTBP2, SP3, DIDO1, FBXO24, STARD7, XPO7, SOX7, RNASEH2A, PIGL, MARK3, MTRR, POC1B-GALNT4,
POC1A, PGAP3, ATOX1, GRINA, TMEM187, HERC3, VPS53, PDIK1L, SLC25A42, GABPB2, LEO1, DDX49, NARF, TSC1, SLC35B1, MAP2K4, PGAP2, TMEM80, CWC25, FERRY3, RALGAPA2, RPL35A, PGP, HEXB, GPX1,
GPR146, CHIC1, SCUBE1, TSC2, ENTREP3, CTSZ, RSPRY1, AMD1, TOR1B, PISD, RBKS, COA5, NIFK, PPP1R2, SLC35B4, UROS, SMARCA4, RRP15, CNPY4, ZNF514, CEP350, EIF2B2, NCAPD2, NOC2L, RPS14,
PARK7, INTS4, EEF1A2, RNASEH2C, ZBED3, ARK2N, FBXO9, PSKH1, PUS10, IPO9, THAP8, TPRN, GIPC2, EFL1, RNPC3, COLGALT1, UBE2Q1, RPTOR, C16orf95, DDX55, CHD6, SRPRB, SNTB2, SEMA3D, ZNFX1,
TRIB2, CLPTM1L, TSPAN4, PRKAG2, WDR73, SMS, CUL5, APRT, WDR33, YWHAH, SENP5, SDHC, HSD17B6, UBE2N, MRPL34, ZNF134, ANKRD13C, SLC61A1, UBE2M, KLHDC1, SLC35A2, HTATIP2, ARAP1, IRX3, BAZ2A,
ZNF625, ZC3HAV1L, POM121, IQCH, BATF3, ALDH3A2, BMS1, XAB2, ACTR5, BANF1, YIPF3, FAM120AOS, WASL, LEPROTL1, PIP4K2B, KRCC1, MTX3, PPP5C, BTRC, GALT, MTMR1, EMC1, RPS6KB2, SEC23B, TRAF7,
MAZ, XBP1, RFX7, TPR, TAF9, ARMC9, RBL2, STK36, CLASP2, FBXW9, ZNF711, TMEM223, VEZF1, COG3, FBXO46, STARD6, TBPL1, DNAH7, YAE1, DEK, APOOL, IFT70B, MTMR9, NDUFA10, ZNF562,
PIGU, CLN3, H2AX, SF3B5, NAPA, WSB1, TAOK2, RPUSD3, SLC25A12, SYN2, MDC1, CLPB, TP53, CDKN2C, PODNL1, NUP188, C19orf48P, KDM2B, MEN1, TUBGCP5, SCLY, AAMDC, DPF2, EMC2, ERGIC2,
EIF1B, SPC24, PEX6, ZKSCAN8, SFR1, NUP85, ATRIP, APBB3, NDUFB3, NOPCHAP1, U2SURP, PMPCB, RBM26, MICU2, STMN3, DHX29, HNRNPUL2-BSCL2, SSRP1, NEMP1, HNRNPK, DMWD, LEMD2, POLR2J3, VDR, MRPS10,
SEC23A, NR3C1, DCTN3, DNAL1, DYNC2I1, ZNF770, GRM8, SNX5, EIPR1, PAXX, ZNF592, EXOSC4, ATP5F1E, ADCK2, TMEM69, DCTN6, ZNF830, CHRAC1, GRK4, CLK2, SUDS3, ZNF625-ZNF20, C8orf58, EEF1G, NAGK,
PRDX5, SLC30A3, SSBP1, RGS5, RBM23, RPL39, SLC35A4, ASB3, ATP6V1F, COMT, PEX13, PEX12, BAG5, KAT2A, RFX1, CAPRIN1, FLNA, SYPL1, CPSF7, SMAD1, TSR1, TMEM126B, ACTB, COX5A, SETDB2,
GIPC1, VPS39, WDR25, SNAPIN, TAPBPL, FOXN3, PRKRIP1, HNRNPM, CHUK, KBTBD8, ASB1, NCBP2AS2, PIAS3, PPP1CB, LRSAM1, HMGCLL1, SDHAF3, RPN1, ARRDC1, C8orf76, NRDE2, CFAP96, HUS1, BUD13, ARMC8,
LYRM2, MLLT10, MAGOHB, MVK, BZW1, MDP1, OGFOD1, TRUB2, SLC36A1, FAM234A, ZCRB1, PNN, DCAF15, RPL30, PPFIA4, GPATCH2L, SRI, CFAP54, FASN, MYORG, DNAJB14, ZNF688, GPR137, HIF1AN, NME9,
STK32C, ENGASE, ATP6V1B2, MTPAP, CENPT, ZNF318, RUNX2, HSPA4L, EMC6, BMI1, EIF4H, MCM3, RANGAP1, ENOPH1, STAG1, TMT1A, IRAK1BP1, PRKAA1, MND1, MST1, TSLIG1, KCNIP2, SUGP1, NUP88, TMEM41B,
RABL3, RPS6, PSMC4, MRPL39, ADAMTS16, ZFP37, ZNF205, MMUT, AK6, TIMM10B, PYGO2, POLG, GFI1B, CCDC86, SEPTIN8, ODR4, MTURN, BTBD7, XPO4, ABL2, MIER2, RBM28, RBBP4, RFX2, FAM47E,
HCFC1R1, TMEM216, RPL5, CALCOCO1, DNAJC30, ORC1, ANKRD40, TNRC6B, NUCLEOLIN, SPCS2, ZNF585B, TAS2R14, SNW1, POLR2M, USPL1, CDC42BPB, USP37, UTP4, RAB22A, PDE6D, LY6L, PDK2, CCDC117, PRDM8, PRPF40A,
CCT2, ZNF358, RWDD1, NDUFA3, UQCC4, PWP1, ZNF346, POLK, PIP4K2A, SETMAR, PRKCZ, HIGD2B, BTF3, EYA3, IFT56, EMG1, MAST2, ZNF614, CSTF2, ECT2, TFRC, GOLGA3, TSNAXIP1, IQGAP1, RAB7A,
ATP6V1G2, GCN1, RAB11FIP2, AKAP17A, SERINC2, EXOG, IGFBP1, KIN, TFB1M, IQCK, CDCA7L, RUFY1, CLN8, NUSAP1, CALHM5, USP31, MTRF1, HECTD4, SUPT4H1, NEK10, MYLIP, RAB3GAP1, NDUFV2, COX6A1, KNOP1,
PWWP3A, DNAJC2, PPP6R2, CAMSAP2, CFAP20DC, USP34, RPL10, NDUFA6, SMIM12, HADHB, RMI1, SWSAP1, WHR1, ELP3, MTCH2, KIAA1328, BLOC1S2, TOX4, PPP2CA, PPIL2, OSBPL11, KDM1B, ADK, PRR3, UFC1,
STK40, C2CD2L, ATXN7L3, SLC35A1, ZSCAN9, GSPT1, ALG3, CNST, FAF1, ZNF41, SREK1, CSE1L, SLC4A1AP, TEX2, OS9, ZHX1, NT5C3B, TM2D3, SGMS1, KDM5C, VPS50, TRIM7, CETN3, DCLRE1A, INO80B-WBP1,
ALKBH3, NECAP1, MR1, HINT3, TRIP6, FBXO15, ATP5MF-PTCD1, DYNC1LI1, GINS3, ALMS1, NOL11, STX16-NPEPL1, MRFAP1L1, PI4KB, PSME3IP1, SLX4IP, SOCS5, IRAK1, RBSN, MTRES1, POLR1F, SYVN1, USP28, NDUFA11, RBM19,
ERI2, RBBP9, TRMT2A, FBXO36, PNRC2, PDF, ATPAF1, DTD1, PTPA, UBA52, SDHA, CNIH1, LSM14A, MTF1, SLC25A35, CTH, FIMP1, EME2, USP15, AXDND1, AUP1, ZNF230, PPP2R2D, CHAF1A, TXNDC15,
C2orf76, IMPG1, TMEM138, ALKBH4, RAP1GAP2, VPS8, PRIM1, PCCA, DOT1L, PIGW, SDHD, GUCD1, IFRD2, LBX2, KNTC1, MTMR10, WDR91, MYO19, ALDH3B1, IL4I1, MRPL44, GET4, DPH7, SNRNP48, SP2,
NUCB2, GTF3C4, PPP1R15B, SMYD5, CPT1A, TMEM229A, HDAC4, PGLS, RNF25, ADAM19, AHI1, WDR74, DHX33, NSA2, SNCA, QARS1, HNRNPL, COQ6, UBE3A, ARID1B, DDX23, CRELD2, MAP4K4, TRIM23, LYPLA2,
ATP6V1G1, TBC1D13, EBI3, RPSA, PPTC7, SAMM50, TXNDC11, ETFBKMT, H2AZ1, MAP1S, JRK, SLC10A7, TRMT10A, ZC3HC1, CATSPERD, LRRC8D, MORN4, SURF2, LRRC49, POU2F1, LRRCC1, C5orf15, C17orf100, UQCRH, PLEKHA7,
TENM3, BRF1, EHBP1, QTRT1, EIF3I, ANKRD44, WRAP73, NDUFAF2, CDC73, DECR2, CCNA2, URGCP, CCDC146, RPL41, CNOT2, RPL32, POLL, RCOR3, HES4, ROMO1, NDUFS2, PRR14, ZNF551, FOXJ3, ZNF84,
MTCP1, BABAM1, ZBTB34, CARINH, MRPL38, HNRNPLL, SMC1B, MAP3K7CL, AMMECR1L, PCBD2, PIDD1, SLC35G2, GGCX, USP11, NUDT5, CDC42SE2, DNAAF5, SAE1, CFAP418, SPOUT1, SLC38A1, NANOS3, DLEU1, TMEM11, CHTF18,
ADSL, MOSMO, MRPL50, CDC42EP2, ZNF821, NDUFA9, PARP3, CCNI, TSNARE1, GABPA, PPIE, CDHR3, GABRB3, ZFP90, MRPL10, PXDN, CFAP410, STAMBP, NFU1, MRPS2, NOL8, ZNF71, RPS2, GAS2, ITM2C,
COMMD9, C12orf43, UGGT1, ZNF114, ATG14, DPCD, ZNF786, FBXL9P, SLC20A1, MDN1, FASTKD1, TMED1, SCAMP5, KRT7, MED23, SGTA, STYX, MRM3, REXO4, RACGAP1, SCAPER, ZNF584, CHD2, MRPS25, PUF60,
TCERG1, PEX26, YTHDF2, UCK1, NSG1, MPST, NACC1, LPCAT4, EIF4E, EXOSC5, R3HCC1L, HAUS8, SEC23IP, POLG2, RBM48, HELQ, IFT43, FAM114A2, HNRNPUL2, ASB7, ACBD4, ZFPL1, ZSCAN30, ZNF189, DLG5,
POLA2, MRPL47, TMEM222, CASP2, MED1, TFAM, RAB24, ATP5ME, CDC23, TTI1, SLC25A37, SLC9A6, GNPTG, CDC42SE1, ACBD3, TFB2M, ZNF282, EXOC6, EEFSEC, SFTPC, KIF22, ORMDL2, RCC1L, RPL35, PHB2,
CCDC80, LCORL, GLI3, SPATA33, PDSS1, RCN2, UBE2V2, HMGN1, PPP6R3, MRPS34, SHPK, PPP2R3C, PHF5A, TRPC1, AP3D1, PARP14, LTBP4, MPP2, PGM2L1, LRRC57, LAMTOR2, MTARC2, H2AC25, MED4, CNNM3,
NUMA1, SEC13, EIF3D, ARL14EP, YES1, UTP15, APLP2, ZFAND5, ABCD3, RPL22, BRMS1, THAP7, MRPL32, LMBRD1, LTO1, EXD3, LRR1, ELP2, TTC23L, GNAI2, METTL1, GUSB, TRAPPC6A, DENND1A, KIAA0753,
SELENOH, ISCA1, ABT1, DDX3X, SENP1, ANXA6, GNAT2, ELL2, PEX14, RREB1, LRCH3, SNRPE, TFCP2, TRAK2, P4HTM, SPPL2B, SUPT7L, RPS18, USP4, ALG5, POLDIP3, NUFIP2, SOX6, MRPS14, CENPO,
LETM1, NKAIN4, ZMYM4, STX8, JPT2, BZW2, C12orf56, PHF19, OLFML2A, KIAA1143, TP53RK, ERBB2, REEP5, FGFR1OP2, SMU1, CDC37, PLEKHG4B, DRAP1, KAT5, PRRG2, ATP5PF, MORC4, ARFGEF2, ERMARD, ZC2HC1C,
KANSL1, BCAT2, SIRT6, NDUFAB1, SLC25A36, ITPA, NR2C2, ACTMAP, UBXN11, VPS33B, TMEM259, VPS4B, TIMM9, UFL1, EGLN2, WWC3, TRAF2, MTMR2, PVR, CYP24A1, NDUFS4, PAF1, HNRNPR, C1QL1, CREG1,
CUL4B, WBP11, CARS1, DKC1, PCYT2, XTBD1, AMPD2, PFKM, METTL3, SLC39A9, IRS2, ZNF302, GPD2, RMDN3, WDR83OS, EEF2KMT, LIG1, ZNF16, KNL1, PCDHB7, DNM1L, IFRD1, EMC10, NSL1, JADE1,
PTBP1, SLC39A13, ENO3, TCP11L1, MAPKAP1, PPA1, SAP30BP, CCNI2, NDRG3, LETMD1, SLC15A2, TMEM9, RSAD1, LYPLAL1, GPR107, NARS1, BRSK2, CBX4, TNS3, CLPP, STX16, PSMG3, UBA3, MPHOSPH6, TGFB1I1,
GPATCH8, SOCS3, SSR4, KNSTRN, ATF2, FEM1A, MTFMT, ARMH4, TNPO3, HSP90AB1, XPC, CXorf65, SNX4, PIGO, ACTR6, FEZ2, N4BP1, NTPCR, PSD, PTPRA, PEA15, DDX21, PCYOX1L, NAA40, SFSWAP,
PYM1, DBT, RER1, SF3A3, MESD, CSTF1, PCNP, SLC29A1, RNF111, SENP7, PRR7, HNRNPA2B1, KLHL21, SPAG8, GALC, USP19, DDX46, AGPAT3, RFTN1, TUSC2, ZNF577, ZNF317, PTGES3L, MTX2, VPS29,
PDZD8, DCST1, RBM12, TLE6, TM9SF1, PSMB3, ING3, PHF23, MARK4, ATIC, HSD17B8, ZER1, CCDC167, NRSN2, DDX56, AIDA, DROSHA, MAP4K3, TMEM214, ODAD3, TIA1, FUNDC2, FBXO28, ST20, MAP7D3,
ZC3H11A, CAPZA2, PCMTD1, ALDH1L1, TEX9, KPNA6, WDR87, UPK3B, OXNAD1, SEC11A, ADIG, ATP8B2, RHBDF2, AP4E1, ZNF573, RNF214, PYROXD2, BCLAF1, RACK1, DOK2, ERO1B, PAK1IP1, ENOSF1, POLE2, HSPB9,
NCOA2, POLR1A, IFNB1, EIF2AK4, COMMD1, ARHGEF1, PARVA, NMT2, MAT2A, PSMC2, SDE2, CNOT10, ELL, KLHL26, ASTE1, TMEM245, PREB, FAM204A, WDR46, MCCC2, UTP20, FAM117A, GDI2, RCC2, CAMLG,
GCLC, POFUT2, DNAJC13, CTU2, C2CD5, ZFYVE19, HMGA1, UBA5, IPO8, CHD4, UIMC1, RASA2, PTPN4, PEX19, CFAP61, SLC31A2, ARMC3, BUB3, SSR3, SEC31A, AMACR, ANKRD34A, DHX30, ZNF383, FKBP1A,
ATAD2B, ST3GAL3, C9orf43, CCDC142, RBPJ, SCO2, ZNF180, SERINC4, RPL7, GTF2E1, LTBR, CTDP1, RPE, NUP214, FBXL13, RAD9B, RTN3, KLHDC10, XPO6, SMNDC1, ATXN7L1, PLS3, SLC25A5, TIMM8B, NR2E1,
SKA2, PRKDC, LARP4B, FLII, NF2, YAF2, RNF145, SUCLG2, TMEM38A, SPATA17, ATE1, TMEM258, SRSF2, RPS8, RDH11, CCNC, COMTD1, BPHL, CABLES2, HNRNPH3, ARHGEF12, PEX3, INPPL1, ANKRD54, SREK1IP1,
KCTD10, BIRC5, HAT1, MRPL36, BMAL2, MAPK1IP1L, MEF2B, ZZEF1, RTCA, HEXA, MRPL9, CA9, CNPY2, MAP1A, SNRPD3, PLEKHM3, LINS1, API5, BMPR1A, USP8, RRP1B, SCYL3, FOXK1, LSM14B, FBXL5,
KDM4D, LMNB1, LHFPL5, RPS19BP1, TUT1, TTC9, GPN3, SLC68A1, NOP14, CENATAC, UBL3, ICMT, SPATA24, ZBTB35, ATP5PD, MAD2L1BP, SFT2D3, MAVS, TRA2B, UQCRC2, TTF1, GEMIN2, DENND4C, RPS6KA3, ATG5,
LONRF1, UBQLN1, TUBB4B, KCNJ5-AS1, BICDL1, RSL1D1, CAB39L, XPNPEP1, HSPA5, RWDD3, PSMA2, UBALD1, RPL12, CAPZB, MCM7, HLA-A, ALDH18A1, CFAP126, PFAS, KAT6A, CKS1B, SEC62, TMEM39A, PRRT4, ANKRA2,
ARID1A, HGH1, SVBP, MON2, RBM8A, TOMM7, ADD3, NDUFS1, WDFY3, DARS2, STAT6, UFD1, ALG9, EPC1, EFCAB7, ZFP91-CNTF, PARP2, SLC22A4, HNRNPDL, PPP1R7, BAZ2B, SHCBP1, MCCC1, DLG2, ILF3,
ZNF749, TMEM248, MOB1A, TSG101, NELFCD, TMEM174, SHOC2, RAD17, TP53BP1, KIFAP3, SNRK, AKAP8, RPL15, GEMIN4, CTNNBL1, GATC, SETD3, TMEM203, MED16, AHRR, TIMP1, SPC25, THBS3, APOLD1, BRCA1,
SLMAP, NFIC, NUTM1, OSTM1, FDPS, CLTC, YME1L1, SON, SHLD1, ID1, METTL16, YDJC, PLCL1, CCT5, XRCC5, ANKRD49, L3MBTL3, UBAP1, RRN3, ARMCX2, KRAS, IMPDH2, TMEM192, SNRNP27, LSM12,
CENPP, HTRA1, EIF3J, LMF1, DBN1, ZFAND2B, COA1, PTPN11, ATN1, UBE2W, JARID2, RFK, MCPH1, ZSWIM1, TBCA, PRMT7, SDF2, MAGEF1, MRFAP1, C21orf58, ALYREF, AUTS2, H3-3A, LMAN2, ZNF668,
SF3B4, EDEM2, ZDHHC4, FAM120A, TCF3, INSIG2, KATNB1, PLA2G6, TACC3, THAP2, LONP1, TUB, ANKRD24, INPP5A, UVRAG, CCDC121, ENDOV, TIMM13, FAF2, ST3GAL4, CLK4, GPN1, PCIF1, CHD3, MDH1B,
VPS37B, NIT1, MTMR4, POLE3, SAFB2, TAB3, SAXO1, RPS23, MRPL21, SLC39A3, ETHE1, MTTP, THUMPD1, PIAS1, COPZ1, RXRA, VPS28, SLX9, TRMU, CDK2AP2, FAR1, BTBD6, ZNF335, TAF4B, R3HCC1,
CEP95, MED13L, ZNF267, ADAM11, C1orf56, SF3B1, RBM33, ABHD13, FNBP4, CEP112, TACC1, ZNF417, PRPF3, CHIC2, ATP6V1G2-DDX39B, ATR, ATG4C, CDC42EP4, RNF130, U2AF2, C17orf113, EED, TXNRD1, HBS1L, UBXN2B,
OAZ1, MCEE, ZMAT3, ADNP2, ATOSA, ATF5, UBR7, GSK3B, BTN2A1, FDXACB1, EDC3, RABAC1, NASP, DDX19A, CCNT1, ATP8A1, RRP9, PPP1R8, XPA, ERCC6L2, RSF1, FOXRED1, RPS3, SLC38A7, C1orf52,
GLRX3, INKA2, PTRH2, IAH1, MED11, STC2, HEXIM2, SLC33A2, BSG, RPS28, PRKN, ZNF704, MTDH, SHLD3, RPH3AL, SNX6, SLC37A3, SYS1-DBNDD2, SNX2, SEC63, PI4KA, CYB5D2, MASP2, GGH, TIMM44,
SMIM7, UBTD1, DERL1, EXOC3L4, CCNL1, FMN1, YTHDC1, MRPS7, TCF12, MED25, JPH1, DYNLT1, POLR1H, TLCD1, RIBC2, NAPB, ZWILCH, TXNRD2, MED24, MAP3K13, EXOC6B, INTS13, BOLA3, ANO2, CCDC25,
ALG10, NSRP1, YARS2, WDR18, H2AC6, ZSCAN2, TRMT61B, KIF20A, SLC25A51, SRPK1, WRAP53, ZSWIM7, NDST2, MSANTD2, CAND2, C9orf78, POLE, TMEM41A, SCMH1, CENPH, EBF4, RBM6, LRRC27, PRRC1, MAML1,
RPRD1A, FN3KRP, RPL7A, KMT2E, MSI2, SEPHS1, ANXA2, CTNS, DFFA, ST3GAL2, MRM1, NOXA1, MAN1C1, AKAP3, RAB3D, SMIM30, USP10, NEK9, INPP5J, PDAP1, RAB13, MYO5A, NEK4, TANGO6, SRA1,
POLR2H, NISCH, RAB11FIP4, NHSL3, COG2, VARS1, SMPD4, PPA2, TAB2, TJAP1, STAT2, ZNF649, MAPK1, SMG6, ASPSCR1, TM2D2, KANSL2, ACTR3B, FAM163B, TMEM141, METTL17, SUMO2, PCBP1, CASD1, RCC1,
ZNF615, EXD2, RNF217, EPG5, SIPA1L3, MLLT6, ENTR1, MTA1, ZNF775, TXNL4B, TFAP2A, RNF150, DAXX, CRADD, EXO1, THOC7, SMIM15, SLC45A2, CARF, CDKN3, TRIM41, ACIN1, FAU, B4GALT3, CCDC47,
SIM2, EIF3A, PLEKHF2, FOXK2, ZNF333, XRCC6, CSTF3, SLIRP, CRACD, ANKS3, WDR7, BORA, RTL6, TCF4, CEP57, KCTD1, PDCD5, SPOP, FBF1, KDM6A, SUPT6H, ASIC2, FAHD2A, MCU, HSPA4,
KLHDC9, NME2, DOLPP1, NDRG2, KDELR2, UBE2E3, AKAP1, AAMP, RPS29, PTCD1, HIPK1, MLH1, EEF1D, ZNF623, PSMB1, HEMK2, TLN1, TMEM272, SYP, PICALM, PIK3C2A, NOL10, SPATA20, RSBN1L, ZDHHC20,
OTUB1, SDHB, RAF1, UHMK1, SPATA8, TBC1D14, PWWP2A, SLC24A1, DENND10, FNTA, BSN, EPN2, ZNF710, ANO10, MPC2, CEP72, TAX1BP3, NF1, PPFIA3, ABHD12, WDR6, CENPBD1P, POLD4, LLPH, MAPK7,
TK2, POLR1E, FUBP3, CLPX, USP2, HNRNPUL1, SFXN5, NXF1, POFUT4, ZC3H6, IFT122, METTL2A, ELP1, SMCO4, ZNF787, CRTC1, HSF2BP, NLRX1, WSB2, BCL2L13, ACSF2, CBX6, AP4M1, ZNF554, FKBP8,
TRIP4, TPGS1, UQCC3, KLHL18, ATF4, ATP5MC1, MINDY4, H1-0, GID8, GPS1, ZMPSTE24, NFKBIB, ANP32B, WDR75, DALRD3, INTU, RIT1, PIGK, SNX16, EBP, FAT1, HAUS2, ARHGAP19, ZNF280D, TAF11,
RARA, CALM2, ASH2L, BRF2, RAP1GDS1, ESCO1, MUS81, LRTOMT, METAP1D, DAD1, TWSG1, NCOR1, PLA2G4B, MTF2, RNF213, BAZ1B, HCFC1, PDCD7, TMEM135, LEPR, RAB14, DBNL, RAB43, ARMC5, POLR1C,
SF1, UNC93B1, AP3S1, CIZ1, ASXL1, KLHL11, MSH2, ZHX1-C8orf76, ZNF432, BRAF, UBR5, NFYA, ALKBH1, PSME4, TOGARAM1, TYW5, BLZF1, ZCCHC4, ZNF561, SBF1, CHSY1, MTLN, ASMTL, USP48, NUDT16,
TOMM40L, ZNF197, ISLR2, RBM4, ANO6, WNK1, GPATCH3, DGCR8, ZNF713, TACO1, CORIN, ZNF599, ARGLU1, CSDE1, RNASEH1, ICE2, TTC19, TTC16, CCND3, FNTB, GUCY1A2, ERICH1, PSAT1, IREB2, CLSTN1,
ZNF211, PRSS8, LMNTD1, TSC22D2, REPS1, CLEC16A, DDX31, PLAGL2, UQCC1, PPM1B, UBC, ZNF444, RPL3, BUB1B, NRAS, VPS11, TDP2, KATNIP, DYNC2I2, MN1, TYW1, TCTA, CCND1, C18orf54, CNOT9,
NPM3, TUBGCP6, PTPN23, SLC6A13, MEGF9, TRIAP1, STAP2, DIABLO, SRR, ZRANB3, SEMA4F, DYRK1B, CMYA5, PCNX4, ARV1, NPR3, ZDHHC16, ALKBH7, ANP32A, EVI5L, VPS25, NTHL1, ELOC, TRA2A, LIMD1,
DDX42, DMGDH, STRN3, SPEF1, APH1A, P3H3, BCAS2, AMMECR1, CUL2, ZFP91, PURG, DYNLT2, RALA, LRPAP1, ATG4A, MARCHF7, CHMP1A, SRRM2, GGA1, EXOSC7, ZDBF2, SASS6, TRIM56, SUB1, POLRMT,
TMEM179B, DDX6, CEP135, G6PC3, IWS1, TRIP11, PRELID1, FBXL6, CLPTM1, FBXL3, PDPK1, TMEM129, CDC34, TMEM59, CDKAL1, PANK2, DAP3, GNPAT, CNOT3, MEAK7, UMPS, EDF1, CHFR, NADK2, ACAP3,
EEF2, RIC8A, DENND4A, SEPTIN2, CALM1, CALR3, DNAJB12, PRR4, TTC5, CD164, PACSIN3, SUCO, IVD, HSP90AA1, VAMP8, ADNP, ZNF518A, ESS2, MED8, NUDT1, ZNF784, DVL3, UBE2K, FBXW4, BRK1,
ATG13, DTYMK, PFN2, FBXW5, ZNF195, SCML2, GOLPH3, ERGIC3, NDUFA2, TMEM126A, MOCS3, VGLL4, N4BP2L2, DTWD2, SIRT1, NOLC1, THOC3, PIK3R2, COPS2, PFDN1, NDUFAF3, MAP3K1, FTSJ1, ARL8B, TTC27,
ULK4, NOL7, UPF3B, PPP1R12A, TLE4, PTAR1, HSD11B1L, ANAPC7, MRPL27, H2BC4, RCAN1, FAM216A, COQ4, CFAP99, CEP97, CDNF, BBS1, VDAC1, MIOS, DPM1, PAAF1, IFNGR2, PSMG1, SETBP1, TUBGCP3,
NT5C, MTBP, GID4, ESD, S100A11, IFT140, ZNF594, LMAN1, CBFA2T2, RPL11, CDIN1, EID2B, NIP7, ZNF785, HMGCR, OSBPL9, SRSF5, MKRN1, BRD4, PPWD1, CGRRF1, ATF1, KIF21A, HGS, CREBBP,
WASF2, CELSR3, CCDC159, ELOB, UBE2G1, B4GAT1, SIVA1, MED13, IDH3G, CUEDC2, FDX2, LRRC14, ERCC1, TRIM11, CCDC18, STX1B, UBE2G2, LAMC3, OTUD3, PEAR1, CCDC186, AP3S2, DEAF1, ZNF843, CAPZA1,
PINX1, ZNHIT3, SS18L1, OIP5, LIN52, PDHB, MCMBP, RPL4, CLCN6, CCNY, NME1, GTF2E2, USE1, SERINC1, PPP6C, XRCC1, HSPA9, CHD1, TMEM94, DEPDC1, YIF1A, NUCKS1, SNRNP40, ABCF3, SRSF6,
ZFTRAF1, PURA, ABCD4, MARK2, TCF24, RTTN, NDOR1, PPP4R3A, ARL6IP6, TDRP, ACTR3, ZNF212, PCNX1, PHC3, PFKL, RSBN1, KIF15, RPP21, SLC35A3, CATSPER1, DRC8, TSR2, RCE1, PPIL4, TMEM128,
PIK3R3, TSR3, COPS7B, SLC38A3, AKIRIN2, ACP2, RFX4, EGR4, KCTD2, PIN1, PDLIM7, CWC15, ULBP2, TMEM168, PSME3, LRRC41, TM2D1, SDHAF4, PIGT, CYB5D1, POLD2, YY1AP1, MYO9B, MPDU1, PSMA4,
GPR176, TAF12, CNIH3, ASXL2, ZNF185, PSMB4, PCM1, TMEM131, ZMIZ2, RPL6, PIGN, MTERF4, LRRC47, FSAF1, EIF4G1, SLC44A1, NFS1, NCKAP1, RARS2, CD151, GGA2, QDPR, REV3L, ZNF875, CENPK,
JMJD8, MAFG

Transcription factor: YY2 (YY2 transcription factor)
